# LMX1A (LIM homeobox transcription factor 1 alpha)

Organism: Homo sapiens
Source: ChEA3 tissue library, fibroblast
Content: genes co-expressed with the factor in samples of this tissue

Co-expressed genes (300):
ZNF705D, FCGR3B, PGLYRP2, HDC, AC140725.8, BOD1L2, DMRTB1, AKR1C8, AF165138.7, GOLGA2P6, SLC29A4P1, AC115115.4, DUTP4, RP11-558F24.2, IRGC, IGKV3OR22-2, AC110754.3, RP11-51E20.1, CENPUP2, CBX1P5, OR4K5, CST8, RP5-964H19.2, MEP1AP4, TECTB,
RPL23AP22, KLF8P1, RP11-69H7.2, KYNUP3, RPL6P21, SLC25A5P9, EPO, ABHD17AP6, PGAM1P11, SBK3, ICOS, PAX2, MPO, RP11-527L4.9, SFTPC, RP11-959F10.5, RTEL1P1, LCE1B, PRR9, VWA5B2, AC006987.6, SPRR2E, ADAM20P1, FAM197Y9, RP1-131F15.2,
GPT, RP11-5A19.5, ENTPD8, AC092638.2, RP1, RPL37AP1, CHRNA4, RPL29P2, RP11-766F14.2, GFRA3, RPS6P21, RP11-638L3.4, CACNG3, SHISA6, XIRP2, NUTM2G, ACTG1P16, GOLGA8S, AC013470.8, TMEM238, KLF15, IL10RA, MTND5P28, CDK4P1, ERLIN2,
CRB1, SPINK13, NPM2, AICDA, GAN, OR7E148P, SSX5, CARMIL3, ANKRD20A7P, SLC12A5, GAD2, MNX1, KLHDC7B, MST1L, UCN3, RP5-928E24.4, RP11-329N22.2, FAM135B, CDHR2, CYP4A11, FAM181B, GDF7, NRBF2P4, KCNK10, LMOD2,
PRR29, MAFA, SRRM3, ZNF688, PSD4, RBMY2FP, CLDN3, CYP3A4, LRRC63, TSPAN32, NTNG2, ADCYAP1R1, TTLL9, IFNL3P1, WSCD2, C17orf107, FOXI2, TMEM163, RP11-350E12.5, ZSWIM5, AC004019.10, IPO8P1, FAM110D, IRF4, USH1C,
EMCN, NDE1P2, ASGR1, RIPPLY3, ADPRHL1, OR8B5P, STAR, TBR1, PPIAP19, APOA2, ERBB4, LCNL1, ARK2C, RBBP8P1, RPS26P47, RASA4B, MIR9-1HG, CD180, FOXB1, SHISA9, KRTAP4-16, ADAMTS18, TG, KLRK1, SH2B2,
RP1-296G17.3, SLITRK3, RP11-12A20.7, PPP2R2C, NOVA1, ATP8A2, MAS1, RND1, ADRB1, CSPG5, CFHR3, JAKMIP2, CICP27, TRMT9B, CTD-3214H19.4, MOBP, ATP2B2, CCDC170, SLC38A3, CTD-2062F14.2, SLITRK2, PCK1, AFF2, KNG1, ICA1,
ANKRD34A, DCDC2, TFCP2L1, ZNF285, TMPRSS11B, LILRA5, RAB3C, GRIA4, CCDC78, PROSER3, NPFFR1, ABC7-42418200C9.1, ACKR2, NDRG2, PCBD2, DGAT2, CSRP3, MSX1, ANO5, AP1S3, AFMID, ONECUT2, CLEC17A, HMCN2, TCEANC,
AGBL2, TMEM41A, KB-1980E6.2, SLC5A5, FAR2P1, SCLY, SPMIP5, RBP7, CH507-42P11.1, RUNDC3B, SERPINE3, AC079753.4, POM121L9P, ABCC13, HOXD1, CDH4, BCRP2, CNKSR1, SKIDA1, TLCD2, DNAJB5P1, ETV3, CCDC192, PPIAL4G, PROCA1,
AC002429.5, GJA1P1, CTU1, FAM180B, RP11-252A24.2, OPRK1, AC074141.3, DLG2, UBE3D, WBP11P1, SENP2, DOK2, FAM174B, GARNL3, ITGAX, ALK, HS3ST3B1, HNF1B, PCYT1B, ALG14, AC083899.1, RP11-350G24.2, PPP1R9A, SACK1H, AC007040.11,
ADCY5, DAPK2, ABCD2, SLC16A10, CES3, FUT2, HS3ST4, FIS1, SYT12, IPO5P1, SLC6A20, AC008686.1, CRX, PAX6, TEDDM1, KRT6C, CNGA1, AC069368.3, SHC1P2, CORIN, PEAK3, PPIE, KDM3B, RP11-503N18.5, RP11-333E13.4,
SYK, KCNJ16, PAK5, TESPA1, BEGAIN, TNFRSF11A, TNIP3, GSTO2, C6orf132, ARMC2, NOVA2, ALOX12P2, SLC25A48, LGI1, CEACAM5, HERC2P3, AC004386.4, TEX2, CELF5, TMC1, ZNF284, RETREG1, DCHS2, NOL4, DLX3
